Set: NCIH2405
Species: Homo sapiens
Database: Harmonizome dataset CCLE Cell Line Gene Mutation Profiles
Description: disease: adenocarcinoma; non-small cell lung cancer (lung primary) (Cell Line Ontology, CLO_0008075)
Set type: cell line
Association: gene-cell line associations by mutation of gene in cell line
Measurement: gene mutation by hybrid capture sequencing

Genes (64):
ADAM17, AKAP12, ALPK2, ATP10A, AURKC, CDK15, CHD1, CHD8, CIC, CLTCL1, CREB3L2, CSMD3, CXCL12, EPHA8, ERCC5, ETV1, FBN1, FBN2, FLI1, FN1, FZD1, GLYATL2, GRIA3, GTSE1, GUCY2C,
HAPLN1, HNF1A, HSP90B1, IL21R, ILK, ITGAV, KAT6B, KLK7, LIFR, MAML2, MAML3, MAP3K1, MAP3K14, MAPKBP1, MECOM, MEF2A, MLLT6, MYCL, MYLK, MYT1, NCAM1, NEK3, NOS2, NR1H2, PAX3,
PAX5, PDE4DIP, PIK3C2G, PIP4K2C, PRKACG, PRKD3, PRKDC, PTGS2, RGL2, TP63, TRPS1, TTBK1, VEGFC, WDHD1
